GO term: vacuolar protein processing
Species: Macaca mulatta
Database: Gene Ontology annotations
Description: Protein processing that takes place in the vacuole. Most protein processing in the vacuole represents proteolytic cleavage of precursors to form active enzymes.
Identifier: GO:0006624
Parent terms: is a protein processing
Aspect: biological process
Evidence codes: IBA biological aspect of ancestor

Genes annotated directly (1):
- LGMN (legumain): involved in, IBA
